Organism: Homo sapiens
Source: Enrichr library DepMap CRISPR GeneDependency CellLines 2023
Set type: genes whose CRISPR knockout reduces the fitness of a cancer cell line
Resource: https://depmap.org/

Genes (464):
AARS2, ACACA, ADAT3, ADSS2, AHCYL1, AIFM1, AMY2A, ANAPC13, ANKRD11, ANKRD49, APC, APH1A, ARF1, ARMC5, ARPC2, ASH2L, ASPM, ATP23, ATP2B1, ATP5MG, ATP5PF, ATP5PO, ATXN10, AURKAIP1, BAP1,
BAZ1B, BCS1L, BRAF, BRAT1, C1D, C1QBP, CAB39, CAD, CAMLG, CCDC137, CCDC51, CCNC, CCND3, CD276, CDH1, CDK6, CEND1, CEP43, CEP55, CEP97, CHKA, CIMAP3, CIT, CITED4, CKS2,
CLCC1, CNOT2, CNOT9, CNPY2, COA5, COG2, COG4, COP1, COQ2, CORO6, COX10, COX11, COX18, COX4I1, COX5B, COX6B1, COX6C, COXFA4, CPD, CPOX, CTAGE9, CTNNB1, CXCL1, CYB5R4, CYC1,
DARS2, DET1, DHODH, DHX30, DICER1, DLD, DLST, DMAC1, DNAJB6, DNLZ, DPH1, DPH5, DROSHA, DUSP8, EARS2, EEF1A1, EFNA3, EFR3A, EGFR, EHMT2, EIF3K, EIF3L, EIF5AL1, EIPR1, EMC1,
EPOP, ERAL1, ERBB2, ETNK1, EXOC2, EXOC8, FAF2, FAM50A, FARS2, FASN, FCGR1A, FDX1, FKBP1A, FKBPL, FLII, FOXA1, FOXO3, FURIN, GAGE12H, GART, GATA6, GATAD2A, GATB, GATC, GET1,
GFM1, GGT1, GOLGA6B, GOLGA8N, GOLGA8R, GOT2, GP1BB, GPATCH1, GSDMA, H2BC26, H2BC3, HAPLN4, HARS2, HCCS, HEATR3, HEMK2, HES1, HIKESHI, HJV, HNF1B, HNRNPA1, HNRNPA1L2, HNRNPA2B1, HSD17B10, HSPA13,
HYCC2, ICE2, ID2, IDH3A, IFITM2, IGF1R, ILK, IMMT, IMPDH2, INHBE, INTS10, INTS14, INTS15, INTS4, IRS1, ISYNA1, ITGAV, ITGB5, JTB, JUP, KAT2A, KBTBD2, KCTD10, KDM5C, KDM8,
KIF14, KIFBP, KLF5, KRAS, KRT8, KRTAP21-1, KRTAP4-8, KRTAP5-1, LARS2, LCE1B, LCE1F, LCE2C, LELP1, LEMD2, LGALS9, LGALS9B, LSM12, MALL, MANF, MAP2K1, MARCHF5, MARCHF9, MARK2, MATR3, MBD3,
MBTD1, MBTPS2, MCMBP, MED10, MED13, MED16, MED19, MED23, MED24, MED7, MEN1, METTL17, MICOS10, MIOS, MPHOSPH6, MRE11, MRPL11, MRPL12, MRPL14, MRPL15, MRPL16, MRPL17, MRPL18, MRPL19, MRPL20,
MRPL22, MRPL23, MRPL24, MRPL28, MRPL3, MRPL40, MRPL46, MRPL47, MRPL48, MRPL50, MRPL54, MRPL58, MRPL9, MRPS17, MRPS18B, MRPS2, MRPS25, MRPS26, MRPS27, MRPS28, MRPS31, MRPS33, MRPS35, MRPS6, MRPS7,
MRPS9, MSL1, MT1G, MT1X, MT2A, MTFMT, MTHFD1, MTX2, MYB, MYBL2, MZT2A, NAA30, NAA35, NAF1, NARS2, NCKAP1, NCOA4, NDE1, NDUFA13, NDUFA2, NDUFA3, NDUFA5, NDUFA6, NDUFA8, NDUFA9,
NDUFAF3, NDUFAF4, NDUFB1, NDUFB4, NDUFB5, NDUFB8, NDUFS1, NDUFS2, NDUFS7, NDUFV1, NFYA, NIPBL, NME2, NME6, NMNAT1, NPM1, NR2C2AP, NSUN4, OR1E2, OR4D1, OR6C6, OR8A1, ORC3, OSBPL9, OST4,
PARS2, PCNT, PDE12, PF4, PFAS, PHF12, PIAS1, PIK3CA, PKN2, PNISR, POLR3D, POU2F1, PPARG, PPP6C, PRAMEF18, PRCC, PRORP, PRPF39, PTBP1, PTDSS1, PTK2, PTMS, PTTG1, PXN, PYURF,
QRSL1, RAB10, RAB6A, RABIF, RARS2, RB1CC1, RBM10, RBM47, RBSN, RCC1L, RGP1, RHOA, RNASEK, RNF40, RPL13A, RPL15, RPL21, RPL23A, RPL35A, RPL36A, RPL6, RPL7L1, RPRD2, RPS10, RPS2,
RPSA, RPUSD4, RRAGC, RRN3, RSAD1, RTRAF, RTTN, RXRA, SAFB, SAMD4B, SDHB, SEC62, SETD2, SFTA2, SHC1, SIGLEC11, SINHCAF, SLC13A2, SLC20A1, SLC25A26, SLC2A1, SLC33A1, SLC39A10, SLC4A7, SLC7A5,
SMG1, SNRNP48, SNRPD3, SOWAHC, SOX9, SPRR1B, SREBF1, SREK1, SSBP1, STAG2, STK40, STRIP1, STT3A, STT3B, STX4, STXBP3, SUMO2, TADA2A, TADA2B, TADA3, TAF13, TAF1D, TAF6L, TAFAZZIN, TCERG1,
TCF7L2, TEDC1, TEDC2, TEFM, TENT4B, THAP7, THOC6, TIMMDC1, TIPRL, TKT, TLN1, TMEM11, TMEM242, TMSB10, TOMM70, TOR2A, TRIB1, TRIM46, TSC22D2, TSEN34, TSFM, TTC7A, TUBB4B, TUBD1, TWNK,
TXNRD1, TYW2, UBA5, UBE2H, UBE2J2, UBE2Z, UBL4B, UFC1, UFL1, UFM1, UMPS, UNC119, UNC50, UQCRQ, USE1, UTP14A, VEZT, VPS16, VPS29, VPS45, VPS52, VPS53, VPS54, WARS2, WDR26,
WDR36, WDR59, WDR70, WDR73, XYLT2, YAP1, YEATS2, YME1L1, YWHAZ, ZBTB7A, ZCCHC7, ZFC3H1, ZMYND8, ZNF236

Set: HT-29
